# SCAR complex

Organism: Gallus gallus
Source: Gene Ontology annotations
Aspect: cellular component
Evidence codes: IBA biological aspect of ancestor; IEA electronic annotation

A pentameric complex that includes orthologues of human PIR121, Nap1, Abi, SCAR, and HSPC300 and regulates actin polymerization and/or depolymerization through small GTPase mediated signal transduction.

Genes annotated directly (2):
- WASF3 (WASP family member 3): part of, IBA
- WASF3L (WASP family member 3 like): part of, IBA

Genes annotated directly: part of, IBA; IEA (6):
A0A8V0XW03, ABI3, CYFIP1, NCKAP1, NCKAP1L, WASF2

Shown not to apply (1):
- CYFIP2 (cytoplasmic FMR1 interacting protein 2): part of, IBA

Identifier: GO:0031209
Synonyms: WAVE complex; WAVE regulatory complex
Parent terms: is a protein-containing complex; part of cytoplasm
